Organism: Mus musculus
Source: MSigDB 2026.2.Mm, GO molecular function

Members (7):
Defb21 Defb30 Defb36 Gm17416 Ltf Mroh1 Ninj1

Gene list: GOMF_MEMBRANE_DESTABILIZING_ACTIVITY
membrane destabilizing activity
Exact source: GO:0140912
